Organism: Drosophila melanogaster
Source: FlyEnrichr library GO Biological Process GeneRIF
Set type: genes linked to the term through PubMed papers that mention both

Genes (13):
- rst (roughest)
- gl (glass)
- eya (eyes absent)
- rg (rugose)
- Ire1 (Inositol-requiring enzyme-1)
- dpp (decapentaplegic)
- N (Notch)
- OSCP1 (Organic solute carrier partner 1)
- Pph13 (PvuII-PstI homology 13)
- Usp5 (Ubiquitin specific protease 5)
- Egfr (Epidermal growth factor receptor)
- emc (extra macrochaetae)
- ato (atonal)

Gene set: compound eye photoreceptor cell differentiation (GO:0001751)
